Organism: Caenorhabditis elegans
Source: WormEnrichr library GO Biological Process AutoRIF Predicted zscore
Set type: genes predicted for the term from their co-expression with genes already linked to it

Genes (200):
unc-6, egl-19, F11D5.1, ctbp-1, rsf-1, Y73F8A.5, spc-1, dlg-1, dpy-21, unc-36, klc-2, ceh-6, chts-1, ncx-3, jmjd-3.1, gogo-1, C11E4.6, lrch-1, daf-3, F38B6.6, unc-5, F54C8.6, miz-1, C02B10.3, cmk-1,
vab-3, jip-1, let-526, madd-4, F25F8.1, tol-1, fmi-1, madd-2, tag-278, lin-59, unc-2, unc-70, C14A11.2, zoo-1, K09F5.6, H11E01.3, apa-2, cest-19, F07A5.4, fln-2, ttyh-1, ftt-2, hst-3.2, mec-8, Y67D8C.9,
F47G4.4, cdh-3, F26F12.3, ttx-1, dgn-1, cdh-9, coh-1, nlr-1, Y39G10AR.11, zfp-1, Y54G2A.26, mig-10, pag-3, unc-41, sup-37, F54E4.3, dep-1, elks-1, eri-12, agr-1, aex-3, bam-2, nab-1, sup-26, rig-1,
hbl-1, F10E7.9, rrc-1, ten-1, toca-1, myrf-2, ldb-1, unc-16, mab-20, ncam-1, zfh-2, ddr-1, max-1, shn-1, cam-1, F53B3.5, twf-2, plx-2, alg-1, unc-80, sax-3, arrd-4, F46H5.4, cbp-1, syd-9,
ptp-1, zag-1, rig-3, cdh-1, pha-4, igcm-2, ztf-6, aat-3, sma-9, C05E11.3, ebax-1, grdn-1, egl-30, daf-19, atgp-1, unc-53, lad-2, Y64G10A.7, Y97E10AR.1, grk-1, ddr-2, cutl-26, ephx-1, exc-7, unc-10,
frm-3, W03G11.4, slo-1, jnk-1, syd-1, R03H10.2, sad-1, C35E7.4, unc-115, che-12, rgs-6, che-2, cpna-5, dex-1, ptp-3, lron-11, ptrg-1, vab-15, nrx-1, anoh-2, lin-17, F33G12.6, hlb-1, C29H12.6, syd-2,
syg-1, ajm-1, unc-18, cls-3, rpm-1, F28E10.1, unc-14, inx-1, T28D6.4, lin-14, apl-1, ZK265.7, acy-1, ZK287.1, chd-7, unc-79, mig-38, unc-3, attf-4, sup-12, unc-44, toe-4, crb-1, snf-1, dip-2,
fmil-1, cfi-1, Y43F8C.3, jac-1, unc-73, lim-4, scd-1, egl-46, unc-86, egl-2, bug-1, mapk-15, rga-9, ast-1, set-19, che-3, sdn-1, C06B8.7, syg-2, dys-1, gpb-1, F10G8.8, dgk-1, magi-1, B0198.3

Gene set: sensory neuron migration (GO:1904937)
